Organism: Homo sapiens
Source: Harmonizome dataset HMDB Metabolites of Enzymes
Set type: metabolite
Association: protein-metabolite associations by manual literature curation
Measurement: association by literature curation

Genes (34):
- CETP (cholesteryl ester transfer protein)
- LIPG (lipase G, endothelial type)
- PNPLA4 (patatin like domain 4, phospholipase and triacylglycerol lipase)
- MGLL (monoglyceride lipase)
- LPL (lipoprotein lipase)
- PNLIPRP1 (pancreatic lipase related protein 1)
- CES1 (carboxylesterase 1)
- PNLIPRP2 (pancreatic lipase related protein 2 (gene/pseudogene))
- MOGAT2 (monoacylglycerol O-acyltransferase 2)
- APOB (apolipoprotein B)
- MOGAT3 (monoacylglycerol O-acyltransferase 3)
- DGAT2 (diacylglycerol O-acyltransferase 2)
- DGAT1 (diacylglycerol O-acyltransferase 1)
- CEL (carboxyl ester lipase)
- PLB1 (phospholipase B1)
- CD36 (CD36 molecule (CD36 blood group))
- CPT1A (carnitine palmitoyltransferase 1A)
- APOE (apolipoprotein E)
- LIPC (lipase C, hepatic type)
- APOC3 (apolipoprotein C3)
- LIPA (lipase A, lysosomal acid type)
- MOGAT1 (monoacylglycerol O-acyltransferase 1)
- P4HB (prolyl 4-hydroxylase subunit beta)
- PNLIP (pancreatic lipase)
- APOA4 (apolipoprotein A4)
- PNPLA3 (patatin like domain 3, 1-acylglycerol-3-phosphate O-acyltransferase)
- APOA1 (apolipoprotein A1)
- MTTP (microsomal triglyceride transfer protein)
- LIPF (lipase F, gastric type)
- APOA5 (apolipoprotein A5)
- SLC27A1 (solute carrier family 27 member 1)
- LIPE (lipase E, hormone sensitive type)
- CPT1B (carnitine palmitoyltransferase 1B)
- CPT2 (carnitine palmitoyltransferase 2)

Gene set: TG(22:2(13Z,16Z)/22:6(4Z,7Z,10Z,13Z,16Z,19Z)/22:4(7Z,10Z,13Z,16Z))
Link: http://www.hmdb.ca/metabolites/HMDB54622
